Hyperimmunoglobulinemia D with periodic fever
Homo sapiens, Orphanet rare diseases and associated genes

A rare autoinflammatory disease, and form of mevalonate kinase deficiency (MKD), characterized by periodic attacks of fever and a systemic inflammatory reaction (cervical lymphadenopathy, abdominal pain, vomiting, diarrhea, arthralgia and skin manifestations.

Identifier: ORPHA:343
Parent terms: is a Mevalonate kinase deficiency; is a Autoinflammatory syndrome with immune deficiency

Associated genes (1):
- MVK (mevalonate kinase): disease-causing germline mutation(s), PMID:11313769 PMID:10369262
